Organism: Homo sapiens
Source: Gene Ontology annotations
Aspect: biological process
Evidence codes: IEA electronic annotation

Genes annotated directly: involved in, IEA (5):
- ALAD (aminolevulinate dehydratase)
- ALAS1 (5'-aminolevulinate synthase 1)
- ALAS2 (5'-aminolevulinate synthase 2)
- HMBS (hydroxymethylbilane synthase)
- UROS (uroporphyrinogen III synthase)

Further genes annotated to more specific terms (23):
ABCB10, ABCB6, ABCB7, ALB, ATP5IF1, COX10, COX15, CPOX, FECH, FLVCR1, FXN, NFE2L1, PGRMC1, PPOX, RSAD1, SLC25A38, SUCLA2, TMEM14B, TMEM14C, TMEM14DP, TMEM14EP, TSPO, UROD

GO term: tetrapyrrole biosynthetic process
The chemical reactions and pathways leading to the formation of tetrapyrroles, natural pigments containing four pyrrole rings joined by one-carbon units linking position 2 of one pyrrole ring to position 5 of the next.
Identifier: GO:0033014
Synonyms: tetrapyrrole anabolism; tetrapyrrole biosynthesis; tetrapyrrole formation; tetrapyrrole synthesis
Parent terms: is a biosynthetic process; is a tetrapyrrole metabolic process
Child terms with annotated genes: porphyrin-containing compound biosynthetic process (28)
